Organism: Homo sapiens
Source: Gene Ontology annotations
Aspect: biological process
Evidence codes: IBA biological aspect of ancestor; IEA electronic annotation; IGI genetic interaction; IMP mutant phenotype; ISS sequence or structural similarity; TAS traceable author statement

Genes annotated directly (7):
- ARF6 (ARF GTPase 6): involved in, IEA
- BCL11A (BCL11 transcription factor A): involved in, IMP PMID:19616629; IBA; IEA
- CARM1 (coactivator associated arginine methyltransferase 1): involved in, IEA
- DCC (DCC netrin 1 receptor): involved in, TAS PMID:19616629
- KIAA0319 (KIAA0319): involved in, IGI PMID:19679544
- MGARP (mitochondria localized glutamic acid rich protein): involved in, ISS
- ZNF296 (zinc finger protein 296): involved in, IBA

GO term: negative regulation of dendrite development
Any process that stops, prevents, or reduces the frequency, rate or extent of dendrite development.
Identifier: GO:2000171
Parent terms: is a negative regulation of neuron projection development; is a regulation of dendrite development; is a negative regulation of developmental process
Regulates: negatively regulates dendrite development
